Organism: Bos taurus
Source: Gene Ontology annotations
Aspect: biological process
Evidence codes: IEA electronic annotation

Genes annotated directly (1):
- ACER3 (alkaline ceramidase 3): involved in, IEA

GO term: phytosphingosine biosynthetic process
The chemical reactions and pathways resulting in the formation of phytosphingosine, (2S,3S,4R)-2-aminooctadecane-1,3,4-triol.
Identifier: GO:0071602
Synonyms: phytosphingosine anabolism; phytosphingosine biosynthesis; phytosphingosine formation; phytosphingosine synthesis
Parent terms: is a phytosphingosine metabolic process; is a polyol biosynthetic process; is a sphingoid biosynthetic process
